# WP1244 estrogen signalling

Organism: Mus musculus
Source: miEAA, miRWalk Pathways mature

microRNAs (54):
mmu-let-7b-5p, mmu-miR-101a-3p, mmu-miR-103-3p, mmu-miR-106b-5p, mmu-mir-10a, mmu-miR-10a-5p, mmu-miR-122-5p, mmu-miR-124-3p, mmu-mir-132, mmu-miR-132-3p, mmu-miR-133a-3p, mmu-miR-134-5p, mmu-miR-136-5p, mmu-miR-140-5p, mmu-miR-141-3p, mmu-miR-143-3p, mmu-miR-149-5p, mmu-miR-155-5p, mmu-miR-15a-5p, mmu-miR-16-5p, mmu-miR-17-5p, mmu-miR-181a-1-3p, mmu-miR-181a-5p, mmu-miR-195a-5p, mmu-miR-19b-3p,
mmu-miR-1a-3p, mmu-miR-200b-3p, mmu-miR-200c-3p, mmu-miR-206-3p, mmu-miR-20a-5p, mmu-miR-210-3p, mmu-miR-223-3p, mmu-miR-24-3p, mmu-miR-26a-5p, mmu-miR-2861, mmu-miR-297a-5p, mmu-miR-29b-3p, mmu-miR-301b-3p, mmu-miR-30e-5p, mmu-miR-324-3p, mmu-miR-340-5p, mmu-miR-34a-5p, mmu-miR-34b-5p, mmu-miR-34c-5p, mmu-miR-362-5p, mmu-miR-425-5p, mmu-miR-449a-5p, mmu-miR-497a-5p, mmu-miR-503-5p, mmu-miR-709,
mmu-miR-758-3p, mmu-miR-7b-5p, mmu-miR-9-5p, mmu-miR-93-5p
